Gene list: TG(14:0/20:4(5Z,8Z,11Z,14Z)/20:5(5Z,8Z,11Z,14Z,17Z))
Species: Homo sapiens
Database: Harmonizome dataset HMDB Metabolites of Enzymes
Link: http://www.hmdb.ca/metabolites/HMDB42657
Set type: metabolite
Association: protein-metabolite associations by manual literature curation
Measurement: association by literature curation

Genes (34):
APOA1, APOA4, APOA5, APOB, APOC3, APOE, CD36, CEL, CES1, CETP, CPT1A, CPT1B, CPT2, DGAT1, DGAT2, LIPA, LIPC, LIPE, LIPF, LIPG, LPL, MGLL, MOGAT1, MOGAT2, MOGAT3,
MTTP, P4HB, PLB1, PNLIP, PNLIPRP1, PNLIPRP2, PNPLA3, PNPLA4, SLC27A1
